# Erosive Esophagitis

Organism: Homo sapiens
Source: Harmonizome dataset DisGeNET Gene-Disease Associations
Set type: disease
Association: gene-disease associations curated from genetic association studies
Measurement: genetic association by data aggregation from genome-wide association and other genetic association studies

Genes (15):
- ATP12A (ATPase H+/K+ transporting non-gastric alpha2 subunit)
- ATP4A (ATPase H+/K+ transporting subunit alpha)
- CA1 (carbonic anhydrase 1)
- CXCL8 (C-X-C motif chemokine ligand 8)
- EIF6 (eukaryotic translation initiation factor 6)
- GDNF (glial cell derived neurotrophic factor)
- IL1B (interleukin 1 beta)
- IL1RN (interleukin 1 receptor antagonist)
- MT-CO2 (mitochondrially encoded cytochrome c oxidase II)
- NGF (nerve growth factor)
- NOD1 (nucleotide binding oligomerization domain containing 1)
- NPDC1 (neural proliferation, differentiation and control 1)
- PTGS2 (prostaglandin-endoperoxide synthase 2)
- TRPV1 (transient receptor potential cation channel subfamily V member 1)
- VEGFA (vascular endothelial growth factor A)

Link: https://www.disgenet.org/browser/0/1/0/C0267055
